# LINC00434

Organism: Homo sapiens
Source: Enrichr library lncHUB lncRNA Co-Expression
Set type: genes whose expression correlates most with the named gene across public RNA-seq samples
Resource: https://amp.pharm.mssm.edu/lnchub/

Genes (100):
- ADPRM (ADP-ribose/CDP-alcohol diphosphatase, manganese dependent)
- ADRB1 (adrenoceptor beta 1)
- ANO7 (anoctamin 7)
- ARFIP2 (ARF interacting protein 2)
- C11orf52 (chromosome 11 open reading frame 52)
- C19orf48P (chromosome 19 open reading frame 48, pseudogene)
- C1QTNF9B (C1q and TNF related 9B)
- CAB39L (calcium binding protein 39 like)
- CAMKK2 (calcium/calmodulin dependent protein kinase kinase 2)
- CANT1 (calcium activated nucleotidase 1)
- CCDC125 (coiled-coil domain containing 125)
- CERS4 (ceramide synthase 4)
- CFAP69 (cilia and flagella associated protein 69)
- CHRM1 (cholinergic receptor muscarinic 1)
- CHRNA2 (cholinergic receptor nicotinic alpha 2 subunit)
- COQ6 (coenzyme Q6, monooxygenase)
- CPNE4 (copine 4)
- CRACR2B (calcium release activated channel regulator 2B)
- CREB3L4 (cAMP responsive element binding protein 3 like 4)
- DHRS7 (dehydrogenase/reductase 7)
- ERGIC1 (endoplasmic reticulum-golgi intermediate compartment 1)
- FAAH (fatty acid amide hydrolase)
- FAM174B (family with sequence similarity 174 member B)
- FAM3B (FAM3 metabolism regulating signaling molecule B)
- FOXA1 (forkhead box A1)
- GLB1L2 (galactosidase beta 1 like 2)
- GMPPB (GDP-mannose pyrophosphorylase B)
- GOLM1 (golgi membrane protein 1)
- GRHL2 (grainyhead like transcription factor 2)
- GTF3C6 (general transcription factor IIIC subunit 6)
- H2AC18 (H2A clustered histone 18)
- H2AC19 (H2A clustered histone 19)
- H2AJ (H2A.J histone)
- HEBP2 (heme binding protein 2)
- HID1 (HID1 domain containing)
- HMG20B (high mobility group 20B)
- HOMER2 (homer scaffold protein 2)
- HOXB13 (homeobox B13)
- HTR3C (5-hydroxytryptamine receptor 3C)
- HTR3E (5-hydroxytryptamine receptor 3E)
- ICA1 (islet cell autoantigen 1)
- KLK3 (kallikrein related peptidase 3)
- KLK4 (kallikrein related peptidase 4)
- LMAN1L (lectin, mannose binding 1 like)
- LRRC26 (leucine rich repeat containing 26)
- MESP1 (mesoderm posterior bHLH transcription factor 1)
- MIPEP (mitochondrial intermediate peptidase)
- NAAA (N-acylethanolamine acid amidase)
- NANS (N-acetylneuraminate synthase)
- NKX3-1 (NK3 homeobox 1)
- NLRP8 (NLR family pyrin domain containing 8)
- NME3 (NME/NM23 nucleoside diphosphate kinase 3)
- NME4 (NME/NM23 nucleoside diphosphate kinase 4)
- NMRAL1 (NmrA like redox sensor 1)
- NPDC1 (neural proliferation, differentiation and control 1)
- NSMCE1 (NSE1 component of SMC5/6 complex)
- OAZ3 (ornithine decarboxylase antizyme 3)
- OR51E2 (olfactory receptor family 51 subfamily E member 2)
- PCNX4 (pecanex 4)
- PDE9A (phosphodiesterase 9A)
- PGM3 (phosphoglucomutase 3)
- PIERCE2 (piercer of microtubule wall 2)
- PIGH (phosphatidylinositol glycan anchor biosynthesis class H)
- PLA2G12A (phospholipase A2 group XIIA)
- PLPP6 (phospholipid phosphatase 6)
- PNPLA7 (patatin like domain 7, lysophospholipase)
- PPM1H (protein phosphatase, Mg2+/Mn2+ dependent 1H)
- PRAC1 (PRAC1 small nuclear protein)
- PRAC2 (PRAC2 small nuclear protein)
- RAB3D (RAB3D, member RAS oncogene family)
- RABEP2 (rabaptin, RAB GTPase binding effector protein 2)
- RDH11 (retinol dehydrogenase 11)
- RGS21 (regulator of G protein signaling 21)
- RWDD2A (RWD domain containing 2A)
- SERF2 (small EDRK-rich factor 2)
- SGSM3 (small G protein signaling modulator 3)
- SLC30A4 (solute carrier family 30 member 4)
- SLC44A4 (solute carrier family 44 member 4)
- SLC45A3 (solute carrier family 45 member 3)
- SMS (spermine synthase)
- SPDEF (SAM pointed domain containing ETS transcription factor)
- SS18L2 (SS18 like 2)
- STEAP1 (STEAP family member 1)
- STEAP2 (STEAP2 metalloreductase)
- STX19 (syntaxin 19)
- SYNE4 (spectrin repeat containing nuclear envelope family member 4)
- TMED3 (transmembrane p24 trafficking protein 3)
- TMEM210 (transmembrane protein 210)
- TMEM254 (transmembrane protein 254)
- TMPRSS2 (transmembrane serine protease 2)
- TRIM36 (tripartite motif containing 36)
- TRPM4 (transient receptor potential cation channel subfamily M member 4)
- TRPV6 (transient receptor potential cation channel subfamily V member 6)
- TSPAN1 (tetraspanin 1)
- TTC6 (tetratricopeptide repeat domain 6)
- TXNDC16 (thioredoxin domain containing 16)
- VPS37C (VPS37C subunit of ESCRT-I)
- YIPF1 (Yip1 domain family member 1)
- ZNF350 (zinc finger protein 350)
- ZNF613 (zinc finger protein 613)
